GO term: proteasome binding
Species: Macaca mulatta
Database: Gene Ontology annotations
Description: Binding to a proteasome, a large multisubunit protein complex that catalyzes protein degradation.
Identifier: GO:0070628
Parent terms: is a protein-containing complex binding
Aspect: molecular function
Evidence codes: IBA biological aspect of ancestor; IEA electronic annotation

Genes annotated directly (5):
- PSMG1 (proteasome assembly chaperone 1): enables, IBA; IEA
- UBD (ubiquitin D): enables, IBA; IEA
- RAD23A (RAD23 homolog A, nucleotide excision repair protein): enables, IBA
- USP14 (ubiquitin specific peptidase 14): enables, IBA; IEA
- RAD23B (RAD23 homolog B, nucleotide excision repair protein): enables, IBA

Genes annotated directly: enables, IEA (12):
- ADRM1 (ADRM1 26S proteasome ubiquitin receptor)
- BAG6 (BAG cochaperone 6)
- ZFAND1 (zinc finger AN1-type containing 1)
- OSBPL2 (oxysterol binding protein like 2)
- UCHL5 (ubiquitin C-terminal hydrolase L5)
- PSMD14 (proteasome 26S subunit, non-ATPase 14)
- UBAC1 (UBA domain containing 1)
- SACS (sacsin molecular chaperone)
- USP13 (ubiquitin specific peptidase 13)
- ECPAS (Ecm29 proteasome adaptor and scaffold)
- PSMF1 (proteasome inhibitor subunit 1)
- PSME4 (proteasome activator subunit 4)
